Spindle Assembly
Homo sapiens, Enrichr library Elsevier Pathway Collection

Set type: genes taking part in a curated pathway
Resource: http://www.transgene.ru/disease-pathways/

Genes (16):
PTTG1, BUB3, AURKB, ZW10, MAD1L1, NUMA1, TPX2, MXD1, CDC20, CDK1, PLK1, NEK2, ESPL1, MAD2L1, BUB1B, KIF2C
